Organism: Homo sapiens
Source: Gene Ontology annotations
Aspect: molecular function
Evidence codes: IEA electronic annotation

Genes annotated directly (1):
- AKR1B1 (aldo-keto reductase family 1 member B): enables, IEA

GO term: D-xylose reductase (NADPH) activity
Catalysis of the reaction: xylitol + NADP+ = D-xylose + NADPH + H+.
Identifier: GO:0032866
Synonyms: D-xylose:NADP reductase activity
Parent terms: is a aldose reductase (NADPH) activity
